Disease: Retinal Artery Occlusion
Species: Homo sapiens
Database: DisGeNET, all sources
UMLS: C0035302
Class: Disease or Syndrome

Score 0.1 to 0.3 (2):
CYP1B1, MYOC

Score below 0.1, mostly text-mined (7):
F5, F2, IL6, IL10, MTHFR, PLXNA2, CD320
